# MP_INCREASED_SKELETAL_MUSCLE_GLYCOGEN_LEVEL

Organism: Mus musculus
Source: MSigDB 2026.2.Mm, Mammalian Phenotype Ontology

greater than the normal concentration of a readily converted carbohydrate reserve in skeletal muscle

Members (16):
Cthrc1, Prkag2, Lmod3, Gyg1, Agl, H6pd, Gaa, Acacb, Pfkm, Phka1, Nhlrc1, Mss51, Mir92b, Gbe1, Pygm, Ckm

Exact source: MP:0010401
